# ggcx

Organism: Homo sapiens
Source: Harmonizome dataset GeneRIF Biological Term Annotations
Set type: biological term
Association: gene-biological term associations from literature-supported statements describing functions of genes
Measurement: association by literature curation

gamma-glutamyl carboxylase. This gene encodes an enzyme which catalyzes the posttranslational modification of vitamin K-dependent protein. Many of these vitamin K-dependent proteins are involved in coagulation so the function of the encoded enzyme is essential for hemostasis. Mutations in this gene are associated with vitamin K-dependent coagulation defect and PXE-like disorder with multiple coagulation factor deficiency. Multiple transcript variants encoding different isoforms have been found for this gene.[provided by RefSeq, Nov 2008] (NCBI Entrez Gene Database, 2677)

Genes (9):
ABCC6 CALU CYP2C19 CYP2C9 CYP4F2 F2 GGCX NQO1 VKORC1
